Organism: Homo sapiens
Source: Harmonizome dataset CCLE Cell Line Gene Expression Profiles
Set type: cell line
Association: gene-cell line associations by differential expression of gene across cell lines
Measurement: gene expression by microarray

High expression (766):
ANGPT2 SIRPG SLC10A2 TMEM252 SERPING1 SIRPB1 PLEKHM2 BCL3 TMEM128 GPR27 NKIRAS2 SLC35F6 LAMA1 CLDN10 IGFBP1 TXNDC12 PAX8 VPS25 RXFP1 CHCHD5 TPRA1 TMEM39A FICD SLC35B1 TRIB3
PLBD2 QPCTL TMEM214 ACVR1B CPXM1 CNNM3 CLPTM1 LRRC46 PEX14 FUCA1 RHOF KDELR1 SEC61A1 B4GALNT3 GOSR2 B4GALT7 PCSK5 HMGCL MUL1 MKS1 G6PC3 NAGLU RMDN3 COIL SCAMP4
SLC39A7 DNAJC16 PPP1R15A DVL1 ZFPL1 EIF1 RRP12 HSPBP1 DDOST PADI1 EDEM2 RBKS NLRP2 MIOX LOC100505978 CELA3A SPATA32 DDX52 LITAF PIK3CD-AS1 RIMKLB SKAP1 ALG12 TMEM245 MED18
CCDC7 M1AP RUSF1 EPS8L1 ERN1 ITGA3 ITGB3 METTL27 ZNF787 MFSD2A DUSP5 LOC440028 GPX3 SLC49A3 SLC7A2 EXOSC1 BABAM2 GALE P4HB AUP1 TINAGL1 SLC66A1 PEDS1 HM13 LOC100505776
CSH2 FKRP RAB5C TNFRSF12A TSSK4 FLRT3 MRPS23 RBP4 ZDHHC16 SELENOS PNPO PDIA6 ECE1 RBCK1 TRIM25 NFE2L1 P2RX4 RNF181 TMED10 CNOT3 CATSPER1 PSENEN NOBOX PRSS16 LOC100506371
NMT1 TMEM184A EMC1 CSNK2A1 IQCF4P ADM2 ABHD16A PREB SRC FOXO1 TSPAN1 C2CD4B CSH1 APCS THSD4 MLN SMG8 LRRC59 DHDDS SLC35A2 HLF TSSK2 SLC25A39 PIGO UBALD2
ZNF114 DNAJC3 SELENOK BTBD10 POM121L2 CRB3 RASSF7 HNF1B SPPL3 IL17RE SERPINA2 SLC25A15 FA2H OSTC AWAT1 MOGAT1 DNAL4 PRSS8 IL23A NPC1 DAD1 GPRC5B APOM VRK3 ZNF593
ANKRD40 CRELD1 HOXB-AS3 TLX3 SLC7A8 MPG GFER SNX17 TMEM147 SNX11 ZNF496 FBXO16 YIPF2 YIF1B TP53I13 TMEM125 HYAL2 CCDC134 IQCF2 ATP5MJ TEX261 PEX10 DPP4 SPSB1 PNPLA2
MMP24 ANAPC11 ZSCAN12P1 SNF8 ZFAND3 MANF NFKBIB MRPL33 CRYBG2 ACAD10 HOXB9 CWC25 HOXD1 UNC50 HTR4 ABCD4 GPX7 PRODH MBOAT7 OSCP1 MMP7 COASY LMAN2L HSD17B2 COL18A1
ZNF670 FLJ31356 SLC3A1 WFS1 ACP2 KRT10-AS1 ELMOD2 ATF6 TM9SF1 FAM171A2 TNFRSF10B TMUB2 CRP SAMD4B SLC61A1 MRPL45 JAGN1 LRP8 C1orf122 UBIAD1 RNF123 FILIP1 FKBP6 CDKN2AIP XYLT2
KCNS1 CLCN3 TMEM222 MYG1 TMEM129 POLL PVR C10orf62 SDF4 LEPROT MRPL10 GPRC6A PTPRR PSMD3 CCDC97 GPR108 PPP1R12C TMEM42 MPV17L2 TMEM115 UBAC2 ARG2 LAMC1 RFT1 HOXD-AS2
STPG1 COL25A1 SPON1 SLC33A1 PRSS22 NID2 CHRD CLDN16 SRPRA ZNF747 NDUFV3 SLC1A1 MYRF-AS1 GAST SLC3A2 SLC34A2 FBXW5 GTF3C5 PIGF DUSP3 AMN TSLIG2 IL6 TBL3 MAN1B1
TMEM86A ZDHHC24 RHBDD3 HOXD3 SPOP CPT2 DGKE TADA3 KRTAP10-11 GPAA1 CFAP54 SLC15A1 TMED2 CACNG5 PORCN UBE2Z SLC14A2 TMEM205 PDIA3 GPRC5C DNAJB11 BSND ZNF579 GH1 PTPRU
SCAMP2 PSAP GTPBP2 FOSL2 C20orf141 ATP5MC1 GANAB TMEM18 RSAD1 HSCB SGPP2 SUPT4H1 HOXB2 RETREG3 RNF149 SLC25A34 LENG1 GSK3A PISD CLSTN1 FIZ1 SNX25 JMJD8 OR3A3 NNMT
PHB1 GPN2 YIPF4 UTP14C OR51M1 RHPN2 TSLIG3C UFL1 ANAPC10 WDR20 TMC4 CLASRP CYP2A13 SURF4 SHISA2 TSSC4 LOC100506272 IFT43 SMPDL3B NCSTN MNMIP1 DPP7 ANTXR2 SNRNP27 NEU1
EMX1 ALG2 RNF151 TMED9 ARSD LOC285740 UBE2U RER1 VLDLR ANKRD13C-DT DYNC2LI1 COX11 IRAG1-AS1 GFRA4 SCPEP1 LOC100506083 HACL2 GJD4 DLST XDH PTGES2 DNAJB12 KRT25 IFRD2 TBKBP1
ZNF853 ORMDL3 BET1 TMEM127 MFHAS1 LINC00458 CYP1A1 IGSF22 SLC19A3 ATRAID ELOA2 CNIH4 ACADS TMEM185B TRIM61 PDE9A BAX SNHG8 LYPLA2 FAM149A ARMH3 SEC14L1 LMAN2 TIMM50 MSI2
ABTB1 NFKBIL1 DERL1 THBD SLC20A1 GGCX ANXA4 KRTAP4-7 PHYHD1 SLC30A2 CYP39A1 NAF1 DDX51 LINC03122 OGFOD3 UXS1 UQCC1 SLIRP-OT1 MYOM1 ZBTB7B CRTC1 HOXB6 ARFIP2 SHISA9 ZNF165
CEBPB SIRPD MRPL27 DYNLL2 TMEM62 LINC00029 WNT2B CBLIF ATG2A TADA2B SNX24 FSCN3 SFT2D1 SMYD1 CA10 ERP29 PLEKHG5 BFAR CELA2B TAT PWRN1 AKT2 KIAA0319L PYCR1 TRMT61A
LOC100507480 EMC3 ITM2B EDF1 PSMB3 BRK1 TSSK3 C1orf159 DHX34 TNP2 ATP7B SIPA1L2 RYR3 ALKBH1 RORC MKNK2 MESD MMP10 SLC23A1 HERPUD1 CD177 ATF6B TM2D1 NFIL3 SMIM20
NR2E3 LOC400655 FAM3A DHX37 SFTPC SLC28A2 CDK2AP2 CTH SLC30A5 VAV2 SEMA4A LINC01547 AAAS RIBC1 HOXB8 IQSEC3 SPATA31H1 CLDN1 PEX26 ZNF410 GFPT1 CST6 ATP13A2 SEC61A2 NANOS2
CYB561 ALX3 ITPKA CLIC6 SCAP PIGQ UBTD1 NPR1 SLC67A2 PYY HSPA5 AAK1 NPAS1 HSPG2 ZNF292 RAD23A GDPD1 STXBP4 CCL19 CLEC4E TRIM55 PAF1 RAB10 CFAP70 EPAS1
WASF2 SLC75A1 NKAIN3 SMPD2 DDRGK1 NT5C MED24 TBC1D8 TUSC2 FHL2 DOHH ZNF688 TMEM63B GDF15 SLC9A1 C19orf44 TEF ARHGEF38 CDC50A LIPC GPX5 LEMD2 ZIC5 LOC100499194 RSPH4A
RWDD2A TRAV23DV6 UCA1 TBL2 DTX2P1-UPK3BP1-PMS2P11 TGIF1 SSR1 SEC61B CDC50B CCDC116 ZNF460 IGFN1 ADAD2 CLBA1 SHKBP1 SYNPO2L PLXNB2 PRDM8 GAS8-AS1 RPS11 AP2A2 CHPF PHLDB3 LOC100506122 POLR2I
TCL6 TMED1 GAREM1 PEF1 MOBP FEZF2 ECE2 SYS1 TRAV30 ANKRD2 ZNF526 BMP6 RUNDC1 HSP90B1 VNN1 PRSS54 RETREG1 CIMAP1B SMOX CNNM4 MAPT-AS1 SLC4A2 AGRN NT5DC4 PPP1R3B
TRPT1 SH2D5 CCDC120 NHLRC4 LOC100652824 VEZT TOB2 CDK17 CYP27A1 BTC PSORS1C3 JMJD7 SLC30A1 PTPN23 GCC1 B3GALT6 CDK5RAP3 APOA1 CNKSR1 ATXN7L3 HID1 NHEG1 SLC5A2 THNSL2 TTLL12
SCGB2A2 COQ5 FBXO8 MAPKAPK5 GRB7 TMEM258 PLPP5 HOGA1 MAPK8IP2 PERM1 FBP2 HMGA1 MYOZ3 STRN4 STX5 CLINT1 TSSK1B HYOU1 ATP2B2 ACTR1B SMYD5 TNFRSF10C UBAP1 UBC ZNF213
BCL7B SLC25A30 CNDP1 POLR3D ZP2 TSPAN31 TMPRSS4 NDUFAF3 PLD3 SLCO4A1 TIFAB SFTA2 BICDL2 KLHDC7B ERLEC1 ALDH1A2 MLNR TOM1 KCNV2 NECTIN2 SDHAF4 PWRN2 TNNI1 B3GNT4 FGFR1
C16orf78 PCGF1 HOXB7 STARD3 RPUSD3 CCDC59 DERA RPS6KB1 JPT2 PCDHGC5 YIPF3 DMTN ZNF717 DISP1 CDYL2 FAM9A PYY2 LSR SIL1 OLIG3 SYMPK EIF2AK3 TLK2 MOGS DYRK4
LSM6 C2CD4A PTTG1IP GET4 PIGP SLC35H1 NRAD1 PSMD9 KRABD1 LAMTOR5 RCE1 LARP1B MIEN1 RBFOX3 SMARCB1 CDKL5 SCAF1 MACROD2 SEL1L3 CYP4F11 IRAK2 DDA1 C11orf16 ACTL7B ASRGL1
BCDIN3D LRRC18 ZNF768 COG3 CIBAR1-DT PRMT1 TAF9B SLC2A8 KRTCAP2 PIGG NAT16 KCNQ2 POU5F1P4 SERPINA10 RPS16 RFNG

Low expression (439):
SLC25A40, UCHL5, ATR, YWHAG, MUM1, RSBN1L, NTHL1, ARPC5, EIF4EBP2, RPA1, TPST2, FOXD2, TOPBP1, RECQL, NR2C2, PAFAH1B1, SLC35A4, SIN3A, TBC1D2B, KMT2E, LYRM7, HIBCH, PHTF2, NFKBIA, DENND4A,
MCM6, XPO1, ATP23, DNAJA1, EXTL2, ZZEF1, ADNP, SPEN, EXOSC2, RABEP1, KLHL20, MAPRE2, DYNLL1, PHF6, IRS4, NUP85, VPS50, FBXO45, DROSHA, ZNF789, ZKSCAN1, HSPA8, KBTBD6, LINC00294, TRAPPC2,
GTPBP10, DNAJC13, PUS7, GORAB, ZNF394, CBX3, MBNL1, HTN3, CASP2, SMYD4, NOD1, SMARCC2, PHF20, LRRC41, BPTF, KCNAB3, KRIT1, PABIR2, NMBR, DBF4, VMA21, PAGE1, ZNHIT1, LRRC58, MNT,
FBXW2, CCNE2, PRXL2B, FKTN, ANKFY1, SKIDA1, R3HDM1, FAM43B, SLF1, EEIG2, PMS1, ZNF684, ASB1, PEX1, SNX30, KLHL42, DCAF17, BOLA1, CBL, SMC5, TBC1D24, HSF5, CHD9, PRKAB2, CDC73,
LOC283038, TNRC6B, FANCL, FUBP3, MAGI3, BTBD1, STRN, MTR, DNM1L, AKAP10, RAB12, DHX33, VIRMA, RABGAP1L, SOX7, PRPF39, UTP23, DMTF1, OPA1, PEBP4, ZBTB33, TIPARP, BRIX1, CEP128, ZNF367,
TARBP1, NPTX2, ARID1B, SAMTOR, OSBPL8, RAD51D, NUBPL, PPP1R7, RAD1, IPO9, GSPT1, COX20, ELP1, MCM7, SKP2, NCOR1, ZBED8, ICE1, NCAPD3, RGS2, DTHD1, DPY19L2P3, CUL4B, NANP, ZNF814,
ELMO1, CPAP, NOL8, ZFP36, RO60, DLD, C9orf78, TAC1, DCHS2, SOCS4, LNPK, WASHC5, H2AZ2, STX6, EDRF1, PIK3CA, ASCC3, RLF, HPS3, FAM117B, MAP3K2, CHAF1A, USP15, PUS3, THOC2,
ANKIB1, REV3L, SRPK2, TTC13, USP35, GPATCH11, ASNSD1, NUDT19, INTS13, MOGAT2, EIF2AK2, RAB33A, TFF3, CEP192, SMC2, ALKBH8, SYNJ1, ZFX, RBM12, SLC25A12, NAMPT, AGO1, NAB1, BICRAL, ANKHD1,
YTHDC2, STK4, OR2B3, RBM48, PPP1CC, AFG2A, ZKSCAN5, NTMT1, GK5, CXorf65, CPB1, LDLR, CAND1, CD83, TSEN2, PSMA3-AS1, VCPIP1, EIF5B, FIRRM, ZBTB11, DDX6, CD99, CEP162, DDHD1, ZNF23,
TOMM40L, PNPLA5, POLR2B, TFDP1, C2CD5, MDH2, MTURN, ZNF497, ZNF326, MCM8, TRIM52, FANCM, TMEM60, PDS5B, TUBAL3, TRIM46, BRIP1, ASH1L, PRKACA, POP7, COPS2, ZIC3, NT5C3A, SPOPL, NLGN4X,
SNX4, BARD1, NFATC2IP, PIN4, TCF19, TMEM131L, POLA1, FBXO38, HYCC2, POLQ, MCM5, TNRC6A, CLIP2, XRN1, BBS9, CHRM2, LOC646214, UBP1, DUT, BRCC3, AMY2B, DTL, DCLK2, RRP15, DEK,
ZNF175, MTBP, VAMP7, ANKMY2, CEP57L1, C7orf57, RRM1, NFE2, EHBP1, TMEM126B, ARPC1A, CASP8AP2, RUFY1, LINC02912, CIP2A, APAF1, CDK13, DHX29, ZWILCH, UBE2V2, POLR1F, C1orf216, RINT1, TMEM167A, INSYN2A,
MAP3K19, BRMS1L, ATAD2, SEPTIN7, D2HGDH, PSMC2, SLF2, HELZ, PAXBP1, MAP4K5, HTATSF1, CSTF3, UVRAG, POLN, ALDH3A2, TBL1X, WDR3, DELEC1, RASSF3, DDX46, HELLS, EED, PRMT7, CHM, MACIR,
HIVEP1, ZBTB34, SAMD1, ZNF589, CUTC, ZNF337, CNTD1, IGIP, PPP3CA, RAD21, RIMS3, SMC6, CCDC14, SCAI, PIKFYVE, OTUD6B, B3GAT1-DT, LINC02915, TIPIN, HPRT1, ADAR, YY1AP1, SLC7A6, TAF5L, ZNF267,
STRA13, VPS13B, SMCR8, AZIN1, GABBR1, ENDOG, TPM3, RNF169, MIMS1, INTS3, UAP1L1, MSH6, CBX5, DCUN1D4, ZNF767P, MKI67, ZHX1, STYX, LINC00525, PRDM10, NAPB, BMP2K, SACS, TIE1, CTDSPL2,
EXOC5, USP37, BLM, FCHSD2, NAT1, MIS18BP1, SRGAP2, RSRC1, TMEM198B, PPIG, CTNNBL1, PRP4K, RHEBL1, PDS5A, PHF14, CHRNA9, FAM20B, MAST3, WDHD1, RFC2, RTN4RL2, PFKM, ELOVL6, ETFB, CNOT6,
GNL2, STYXL2, CROT, HDLBP, COPS6, WDR76, HSPH1, BCOR, STRIP2, PLCB3, SNTB2, HEATR5A, RPS6KA3, NMD3, ZNF776, PPWD1, RC3H1, IL17B, HMGN3, KPNA5, SRI, ZNF101, ABCD3, LOC93622, CD163,
OTULIN, MCM10, GGCT, TAF2, FASTKD3, SPIDR, DBT, LGSN, KARS1, ARHGEF18, NFATC3, CCP110, NAPEPLD, INTS8

Set: RMGI
Human tumor cell line from ovarian mesonephroid adenocarcinoma. (BRENDA Tissue and Enzyme Source Ontology, BTO_0004930)
